Organism: Homo sapiens
Source: miEAA, MNDR precursor

microRNAs (12):
- hsa-mir-1184-1
- hsa-mir-124-2
- hsa-mir-124-3
- hsa-mir-151a
- hsa-mir-1972-1
- hsa-mir-203a
- hsa-mir-371a
- hsa-mir-451a
- hsa-mir-486-1
- hsa-mir-509-1
- hsa-mir-663a
- hsa-mir-664a

microRNA set: Brain Ischemia
